Cell type: Myeloid cell, Blood, Early T-cell progenitor acute lymphoblastic leukemia
Species: Homo sapiens
Database: CellMarker 2.0
Cell Ontology: CL:0000763
Papers: Single-cell RNA-seq reveals developmental plasticity with coexisting oncogenic states and immune evasion programs in ETP-ALL. Blood 2020 (PMID 33227818)
Tissue: Blood
Condition: Early T-cell progenitor acute lymphoblastic leukemia

Marker genes (7):
- VCAN (versican): experiment (PMID 33227818)
- LYZ (lysozyme): experiment (PMID 33227818)
- FGR (FGR proto-oncogene, Src family tyrosine kinase): experiment (PMID 33227818)
- FCN1 (ficolin 1): experiment (PMID 33227818)
- LRP1 (LDL receptor related protein 1): experiment (PMID 33227818)
- CYBB (cytochrome b-245 beta chain): experiment (PMID 33227818)
- MNDA (myeloid cell nuclear differentiation antigen): experiment (PMID 33227818)
